Mucocutaneous venous malformations
Homo sapiens, Orphanet rare diseases and associated genes

A rare hereditary vascular malformation characterized by the presence of small, multifocal, venous lesions involving the skin and mucosa.

Identifier: ORPHA:2451
Parent terms: is a Multifocal peripheral venous malformation; is a Rare genetic venous malformation

Associated genes (1):
- TEK (TEK receptor tyrosine kinase): disease-causing germline mutation(s) (gain of function), PMID:20301733
